# stomach cancer (part 1 of 4)

Organism: Homo sapiens
Source: Rat Genome Database disease ontology annotations
Evidence codes: HDA high-throughput direct assay; HEP high-throughput expression pattern; IAGP association of genotype and phenotype; IDA direct assay; IEP expression pattern; IGI genetic interaction; IMP mutant phenotype; ISO sequence orthology; ISS sequence or structural similarity

A gastrointestinal system cancer that is located in the stomach.

Genes annotated directly (623):
- VPS13B: IAGP from ClinVar; IAGP from ClinVar PMID:19006247; IAGP from ClinVar PMID:28492532
- PIEZO1: IAGP from ClinVar; IAGP from ClinVar PMID:25741868
- FAT3: IAGP from ClinVar; IAGP from ClinVar PMID:25741868
- CYP2E1: IAGP from ClinVar | disease progression, IAGP PMID:22957075
- MOCS1: IAGP from ClinVar; IAGP from ClinVar PMID:28492532
- CDK20: IAGP from ClinVar PMID:25741868
- RNASEH1: IAGP from ClinVar PMID:25741868
- HIRA (histone cell cycle regulator): IAGP from ClinVar; IAGP from ClinVar PMID:28492532
- VCL: IAGP from ClinVar; IAGP from ClinVar PMID:17576681
- PALB2: IAGP from ClinVar; IAGP from ClinVar PMID:17200668; IAGP from ClinVar PMID:36988593
- DOCK8: IAGP from ClinVar; IAGP from ClinVar PMID:24033266
- PTPRT: IAGP from ClinVar; IAGP from ClinVar PMID:25741868
- ADGRB1: disease progression, IEP PMID:11172604
- EXOSC3: disease progression, IEP PMID:29069277
- SHROOM3: IAGP from ClinVar; IAGP from ClinVar PMID:25741868
- MANBA (mannosidase beta): IAGP from ClinVar; IAGP from ClinVar PMID:12468273
- EPCAM: IAGP from ClinVar; IAGP from ClinVar PMID:36988593
- EEF2: IAGP from ClinVar; IEP PMID:24589652 | disease progression, IMP PMID:19360331
- RAD51C: IAGP from ClinVar PMID:22725699; IAGP from ClinVar PMID:36988593
- HARS2: IAGP from ClinVar; IAGP from ClinVar PMID:28492532
- HUWE1: IAGP from ClinVar; IAGP from ClinVar PMID:28492532
- SPG7 (SPG7 matrix AAA peptidase subunit, paraplegin): IAGP from ClinVar; IAGP from ClinVar PMID:16534102
- PHGDH (phosphoglycerate dehydrogenase): IAGP from ClinVar PMID:25741868
- IL1RN: IAGP from OMIM
- PTEN: IAGP from ClinVar; IAGP from ClinVar PMID:10555148; IAGP from ClinVar PMID:10848731; 3 more
- JPH2: IAGP from ClinVar PMID:24033266
- RB1: IAGP from ClinVar; IAGP from ClinVar PMID:25741868
- RELN: IAGP from ClinVar; IAGP from ClinVar PMID:25741868
- GPX3: HEP PMID:20043075 | disease progression, HEP PMID:22843889 | onset, IDA PMID:30924352 | susceptibility, IAGP PMID:20576521 | treatment, IAGP PMID:30114685
- PTPRO: IAGP from ClinVar PMID:25741868
- ATP4A: IAGP from ClinVar | severity, IEP PMID:33470887
- VPS13A: IAGP from ClinVar; IAGP from ClinVar PMID:25741868; IAGP from ClinVar PMID:28492532
- CYP1A1 (cytochrome P450 family 1 subfamily A member 1): IAGP PMID:16270381
- NDUFV3: IAGP from ClinVar PMID:24033266
- DYNC1H1: IAGP from ClinVar; IAGP from ClinVar PMID:27066557; IAGP from ClinVar PMID:28492532
- JAK2: IEP PMID:24718681 | susceptibility, IAGP PMID:23717640 | treatment, IEP PMID:29408335; IEP PMID:32106377
- MAP3K1: IAGP from ClinVar | exacerbates, IAGP PMID:31686841 | susceptibility, IAGP PMID:23042672
- TMPRSS3: IAGP from ClinVar PMID:11424922
- LAMB2: IAGP from ClinVar PMID:20556798
- VWF: IAGP from ClinVar; IAGP from ClinVar PMID:17190853
- PHKG2: IAGP from ClinVar PMID:28492532
- CES1: severity, IEP PMID:28035468
- ACTN4: IAGP from ClinVar; IAGP from ClinVar PMID:25741868
- SLC2A9: IAGP from ClinVar PMID:25741868
- STK11: IAGP from ClinVar; IAGP from ClinVar PMID:36988593
- PNPLA8: IAGP from ClinVar PMID:25741868
- P3H1: IAGP from ClinVar PMID:25741868
- IL5: susceptibility, IAGP PMID:18687755
- BCL2: treatment, IEP PMID:29408335
- KIF1C: IAGP from ClinVar PMID:25741868
- GRB7: HEP PMID:17229543; IAGP from ClinVar
- CD33: IAGP from ClinVar; IAGP from ClinVar PMID:25741868
- DNAJC13 (DnaJ heat shock protein family (Hsp40) member C13): IAGP from ClinVar; IAGP from ClinVar PMID:25393719
- STAC3: IAGP from ClinVar; IAGP from ClinVar PMID:25741868
- MIR206: ameliorates, IDA PMID:23348698 | disease progression, IEP PMID:25960238
- ADAMTS10: IAGP from ClinVar; IAGP from ClinVar PMID:25741868
- TMEM67: IAGP from ClinVar PMID:18327255; IAGP from ClinVar PMID:28492532
- MYO9B: IAGP from ClinVar; IAGP from ClinVar PMID:25741868
- GPC3: IAGP from ClinVar PMID:25741868
- NOP10: IAGP from ClinVar PMID:25741868
- IL32: IAGP from ClinVar; IEP PMID:22890997 | susceptibility, IAGP PMID:26358252
- TRIOBP: IAGP from ClinVar; IAGP from ClinVar PMID:25741868; IAGP from ClinVar PMID:28492532
- SOS1: IAGP from ClinVar; IAGP from ClinVar PMID:10675333; IAGP from ClinVar PMID:25741868
- PDGFRA: IAGP from ClinVar PMID:25741868
- AK2: IAGP from ClinVar PMID:28492532
- DNMT3A: IAGP from ClinVar | susceptibility, IAGP PMID:20128888
- POLR3A: IAGP from ClinVar; IAGP from ClinVar PMID:25741868
- AIP: IAGP from ClinVar PMID:22720333
- TNFRSF11A: IAGP from ClinVar | severity, IEP PMID:28035468
- NT5C3A: IAGP from ClinVar PMID:25741868
- ERCC6: exacerbates, HEP PMID:30417012; IAGP PMID:27340861
- NEBL (nebulette): IAGP from ClinVar; IAGP from ClinVar PMID:24033266
- TES (testin LIM domain protein): disease progression, IEP PMID:20626849; IGI PMID:30728082
- MYO6: IAGP from ClinVar; IAGP from ClinVar PMID:12687499
- CA8: IAGP from ClinVar PMID:25741868
- ARPC1B: IEP PMID:15279900
- BAMBI: disease progression, IEP PMID:24752577
- PHKA2: IAGP from ClinVar; IAGP from ClinVar PMID:17689125
- CSMD1 (CUB and Sushi multiple domains 1): IAGP from ClinVar; IAGP from ClinVar PMID:28492532
- RAD50: IAGP from ClinVar; IAGP from ClinVar PMID:28492532
- HNF1A-AS1: exacerbates, IEP PMID:26472090
- ATM: IAGP from ClinVar; IAGP from ClinVar PMID:10425038; IAGP from ClinVar PMID:21665257; 4 more | severity, HEP PMID:17928013; HEP PMID:23649938
- FBN1: IAGP from ClinVar; IAGP from ClinVar PMID:17576681; IAGP from ClinVar PMID:25741868
- OSBPL2: IAGP from ClinVar; IAGP from ClinVar PMID:24033266
- IGFBP3: treatment, IEP PMID:16052530
- PCBD1: IAGP from ClinVar PMID:28492532
- TBX6: IAGP from ClinVar PMID:28492532
- F5: IAGP from ClinVar PMID:28492532
- RNASEH2C: IAGP from ClinVar PMID:25500883
- ALDH18A1 (aldehyde dehydrogenase 18 family member A1): IAGP from ClinVar; IAGP from ClinVar PMID:25741868
- ITPR1: IAGP from ClinVar PMID:25741868; IAGP from ClinVar PMID:28492532
- TMEM165 (transmembrane protein 165): IAGP from ClinVar PMID:28492532
- MIR21 (microRNA 21): IEP PMID:22638884
- SYNE1: IAGP from ClinVar PMID:25401298; IAGP from ClinVar PMID:25741868
- CDA: IEP PMID:8076377
- DNAH9: IAGP from ClinVar; IAGP from ClinVar PMID:25741868
- MIR196A1: exacerbates, IEP PMID:25374225
- SCN1A: IAGP from ClinVar PMID:25741868
- CDK4: IAGP from ClinVar PMID:36988593
- SMAD4: IAGP from ClinVar PMID:36988593
- SYNJ1: IAGP from ClinVar; IAGP from ClinVar PMID:25741868
- CCDC82: IAGP from ClinVar; IAGP from ClinVar PMID:25741868
- KCNA5: IEP PMID:16258262
- DEPDC5: IAGP from ClinVar PMID:28492532
- MEGF8: IAGP from ClinVar; IAGP from ClinVar PMID:28492532
- CHRNA4: IAGP from ClinVar PMID:28492532
- XIRP1: IAGP from ClinVar PMID:25741868
- ATP4B: IDA PMID:23317218
- CDH1: IAGP from ClinVar; IAGP from ClinVar PMID:10072428; IAGP from ClinVar PMID:15235021; 4 more
- C2CD3: IAGP from ClinVar; IAGP from ClinVar PMID:25741868
- CDC14A (cell division cycle 14A): IAGP from ClinVar PMID:24033266
- EIF2AK4: IAGP from ClinVar; IAGP from ClinVar PMID:28492532
- ROGDI: IAGP from ClinVar; IAGP from ClinVar PMID:17576681
- NUF2: IAGP from ClinVar; IEP PMID:19081476; IEP PMID:19878654
- EPHB1 (EPH receptor B1): IAGP from ClinVar; IEP PMID:12136247
- SPG11: IAGP from ClinVar; IAGP from ClinVar PMID:19466474
- KDM4B: IAGP from ClinVar; IEP PMID:22133676 | severity, IMP PMID:24077348 | treatment, IMP PMID:22133676
- TLR7: IAGP from ClinVar PMID:25741868
- SLC17A5: IAGP from ClinVar PMID:25741868
- FGFR4: IAGP from ClinVar; IAGP from ClinVar PMID:25741868 | ameliorates, IMP PMID:26432329 | severity, IAGP PMID:20844967; IEP PMID:21567388 | treatment, IMP PMID:32973082
- KDM6A: IAGP from ClinVar | exacerbates, IAGP PMID:32867456
- NUBPL: IAGP from ClinVar PMID:28492532
- DYNC2I2: IAGP from ClinVar PMID:28492532
- TRPC1: severity, IEP PMID:28035468
- CTNNA1: IAGP from ClinVar PMID:28492532
- TEP1: IAGP from ClinVar | susceptibility, IAGP PMID:27305982
- LSS: IAGP from ClinVar PMID:25741868
- DVL1: IAGP from ClinVar; IAGP from ClinVar PMID:28492532
- SERPINH1: IAGP from ClinVar PMID:25741868
- TBXAS1: IAGP from ClinVar; IAGP from ClinVar PMID:28492532
- IL6: IAGP PMID:27049718; IAGP PMID:28442395; IEP PMID:30610790; 1 more
- ANK3: IAGP from ClinVar; IAGP from ClinVar PMID:23390136; IAGP from ClinVar PMID:28492532
- ZMYM6 (zinc finger MYM-type containing 6): IAGP from ClinVar PMID:25741868
- DYSF: IAGP from ClinVar; IAGP from ClinVar PMID:18853459; IAGP from ClinVar PMID:25741868
- MIR335: severity, IEP PMID:21822301
- EFNB1: disease progression, IEP PMID:12136247
- TP53: IAGP from ClinVar PMID:10089074; IAGP from ClinVar PMID:10411893; IAGP from ClinVar PMID:10519380; 6 more
- CHRNA3: IDA PMID:21831520
- PMS2: IAGP from ClinVar PMID:16199547; IAGP from ClinVar PMID:18602922; IAGP from ClinVar PMID:21261604; 2 more
- PEX14: IAGP from ClinVar; IAGP from ClinVar PMID:28492532
- NDC80: IEP PMID:19878654
- LAMA2: IAGP from ClinVar; IAGP from ClinVar PMID:12552556
- SYNE2: IAGP from ClinVar; IAGP from ClinVar PMID:28492532
- COL4A1: IAGP from ClinVar; IAGP from ClinVar PMID:25741868
- PEX6: IAGP from ClinVar; IAGP from ClinVar PMID:25741868
- PCNA (proliferating cell nuclear antigen): ameliorates, IEP PMID:26432329
- TAF1: IAGP from ClinVar; IAGP from ClinVar PMID:25741868
- PTPN13: IAGP from ClinVar; IAGP from ClinVar PMID:25741868
- POMT1: IAGP from ClinVar PMID:18414213
- MAP4K4: IAGP from ClinVar; IEP PMID:26549737
- TNFRSF13B: IAGP from ClinVar PMID:16007086
- TOR1AIP1: IAGP from ClinVar PMID:25741868
- SMC1A: IAGP from ClinVar; IAGP from ClinVar PMID:28492532
- EGFR: treatment, ISO PMID:28473630
- TGFBR1: IAGP from ClinVar PMID:28492532
- FYB1: IAGP from ClinVar PMID:25741868
- STIM1: IAGP from ClinVar | disease progression, IEP PMID:27035326
- NFKB1 (nuclear factor kappa B subunit 1): IAGP from ClinVar; IEP PMID:31396300
- CFH: IAGP from ClinVar; IAGP from ClinVar PMID:25741868
- ACVR1B: IDA PMID:32066878 | disease progression, IEP PMID:32066878
- RYR2: IAGP from ClinVar; IAGP from ClinVar PMID:24033266
- PXDN: IAGP from ClinVar; IAGP from ClinVar PMID:25741868
- CEP120: IAGP from ClinVar; IAGP from ClinVar PMID:28492532
- TTR: severity, IEP PMID:29804846
- CDC73: ameliorates, HEP PMID:29221126
- CAPN1: IAGP from ClinVar; IAGP from ClinVar PMID:16199547
- EOGT: IAGP from ClinVar PMID:25741868
- CUBN: IAGP from ClinVar; IAGP from ClinVar PMID:22277662; IAGP from ClinVar PMID:25741868
- ACOT9: IAGP from ClinVar PMID:25741868
- RSPH4A: IAGP from ClinVar PMID:25741868
- EDNRB: IAGP from ClinVar PMID:28492532
- LARS1: IAGP from ClinVar PMID:16199547
- NDRG1 (N-myc downstream regulated 1): IAGP from ClinVar PMID:25741868
- FAM20C: IAGP from ClinVar PMID:25741868
- EFNB2: IEP PMID:12136247
- CSF1R: IAGP from ClinVar | exacerbates, IEP PMID:29767252
- IFIH1: IAGP from ClinVar PMID:25741868
- TBK1: IAGP from ClinVar PMID:25741868
- MUTYH: IAGP from ClinVar; IAGP from OMIM; IAGP from ClinVar PMID:11818965; 24 more
- SCN8A: IAGP from ClinVar; IAGP from ClinVar PMID:28492532
- JAG1: IAGP from ClinVar PMID:25741868
- RPGRIP1L: IAGP from ClinVar PMID:17576681; IAGP from ClinVar PMID:18414213
- LTBP3: IAGP from ClinVar; IAGP from ClinVar PMID:25741868
- HOXB13: IAGP from ClinVar PMID:36988593
- TTN (titin): IAGP from ClinVar; IAGP from ClinVar PMID:23396983; IAGP from ClinVar PMID:24033266
- KDM5C: IAGP from ClinVar; IEP PMID:26858085
- BGN: severity, IEP PMID:33470887
- B4GALNT1: IAGP from ClinVar; IAGP from ClinVar PMID:25741868
- PIGG: IAGP from ClinVar PMID:17576681
- LRSAM1: IAGP from ClinVar; IAGP from ClinVar PMID:25741868
- WDR37: IAGP from ClinVar PMID:25741868
- MIR125A: severity, IEP PMID:22322911
- CBX7: disease progression, IEP PMID:20723236
- MIR146A: ameliorates, IEP PMID:25081668
- IFT74: IAGP from ClinVar; IAGP from ClinVar PMID:28492532
- FBXO11: IAGP from ClinVar; IEP PMID:31829474 | exacerbates, IEP PMID:29278851
- MLH1: IAGP from ClinVar; IAGP from ClinVar PMID:12362047; IAGP from ClinVar PMID:25741868; 1 more
- SMO: disease progression, IEP PMID:16339184 | treatment, IEP PMID:28350784; ISO PMID:28350784
- STING1: IAGP from ClinVar PMID:25741868
- SERPINA1: IAGP from ClinVar PMID:10194472
- SUN2: IAGP from ClinVar PMID:25741868
- MIR155: IEP PMID:29250766; IEP PMID:30008945 | disease progression, IEP PMID:31103022
- SULT1A1: IAGP from ClinVar | susceptibility, IAGP PMID:16137826
- DAB2IP: IAGP from ClinVar | severity, IEP PMID:31713929 | susceptibility, IAGP PMID:23246699
- MIR223: IEP PMID:29317648
- ERO1B: IAGP from ClinVar; IAGP from ClinVar PMID:25741868
- BBS5 (Bardet-Biedl syndrome 5): IAGP from ClinVar PMID:25741868
- ZFP91: ameliorates, IMP PMID:31046116
- CPA1: IAGP from ClinVar PMID:25741868
- JAK1 (Janus kinase 1): IAGP from ClinVar; IAGP PMID:27049718 | severity, IAGP PMID:29121062
- USH2A: IAGP from ClinVar; IAGP from ClinVar PMID:24033266
- SMCHD1: IAGP from ClinVar PMID:25741868
- FUBP1: IAGP from ClinVar | disease progression, IEP PMID:24192769 | treatment, IEP PMID:28667493
- C8A: IAGP from ClinVar PMID:25741868
- MRPL3: IAGP from ClinVar PMID:25741868
- BRD2: IAGP from ClinVar; IAGP from ClinVar PMID:28492532
- ERCC1: IAGP from ClinVar | ameliorates, HEP PMID:30417012; IAGP PMID:27340861 | disease progression, IAGP PMID:26499900 | severity, IAGP PMID:24318989; IAGP PMID:27173253 | treatment, IEP PMID:23338051
- SPTBN2: IAGP from ClinVar; IAGP from ClinVar PMID:25741868
- HLA-DQA1: susceptibility, IAGP PMID:15622476
- PPP2R3A: IAGP from ClinVar; IAGP from ClinVar PMID:25741868
- CD274: disease progression, IEP PMID:32089413; IEP PMID:32380498
- FOSL1: IAGP PMID:28169308
- DNAJC6: IAGP from ClinVar; IAGP from ClinVar PMID:25741868
- NSUN2: IAGP from ClinVar PMID:25741868
- FOXA1: IEP PMID:29129808 | ameliorates, IDA PMID:29129808; IGI PMID:31046116
- POLE: IAGP from ClinVar; IAGP from ClinVar PMID:25741868
- DUOX2: IAGP from ClinVar; IAGP from ClinVar PMID:12110737
- XPC (XPC complex subunit, DNA damage recognition and repair factor): IAGP from ClinVar PMID:25741868
- DSP: IAGP from ClinVar; IAGP from ClinVar PMID:20716751
- KIDINS220 (kinase D interacting substrate 220): IAGP from ClinVar; IAGP from ClinVar PMID:25741868
- RECQL: IAGP from ClinVar; IAGP from ClinVar PMID:28492532
- MIR222: IEP PMID:27994199; IEP PMID:30880765
- CHD1L: IAGP from ClinVar; IAGP from ClinVar PMID:28492532
- SNRPE: IAGP from ClinVar PMID:25741868
- PPP2R5D: IAGP from ClinVar; IAGP from ClinVar PMID:28492532
- LRRN1: severity, IEP PMID:28035468
- EGLN3: IAGP from ClinVar PMID:25741868
- ELN: IAGP from ClinVar PMID:28492532
- OGDH: IAGP from ClinVar PMID:28492532
- HPS1: IAGP from ClinVar; IAGP from ClinVar PMID:25741868
- WDR36: IAGP from ClinVar; IAGP from ClinVar PMID:28492532
- CWF19L1: IAGP from ClinVar PMID:25741868
- SPOP: IAGP from ClinVar | exacerbates, IEP PMID:25204354
- TNXB: IAGP from ClinVar PMID:25741868
- MTOR: IAGP from ClinVar; IAGP from ClinVar PMID:28492532
- MFN2: IAGP from ClinVar; IAGP from ClinVar PMID:16043786
- DBT: IAGP from ClinVar; IAGP from ClinVar PMID:25741868
- ANKS3: IAGP from ClinVar; IAGP from ClinVar PMID:25741868
- HFE: IAGP from ClinVar; IAGP from ClinVar PMID:11875012
- SLC7A5 (solute carrier family 7 member 5): IAGP from ClinVar; IEP PMID:29367342 | severity, IEP PMID:23809372
- NUS1: IAGP from ClinVar; IAGP from ClinVar PMID:28492532
- FLNB: IAGP from ClinVar; IAGP from ClinVar PMID:25741868; IAGP from ClinVar PMID:28492532
- VPS33B: IAGP from ClinVar PMID:25741868
- NCOA2: IEP PMID:32489143
- THADA: IAGP from ClinVar; IAGP from ClinVar PMID:25741868
- CNTN6 (contactin 6): IAGP from ClinVar PMID:25741868
- COL4A2: IAGP from ClinVar; IAGP from ClinVar PMID:25741868
- MDH2 (malate dehydrogenase 2): IAGP from ClinVar; IAGP from ClinVar PMID:28492532
- HDAC2: IAGP from ClinVar; IMP PMID:23175521 | disease progression, IEP PMID:15865607
- CFL2: IAGP from ClinVar PMID:28492532
- BAX: IAGP from ClinVar | treatment, IEP PMID:29408335
- CDH23: IAGP from ClinVar PMID:24033266
- CCDC88C: IAGP from ClinVar; IAGP from ClinVar PMID:18414213
- MLPH: IAGP from ClinVar PMID:28492532
- UBR4: IAGP from ClinVar; IAGP from ClinVar PMID:25741868
- ATRN: IAGP from ClinVar; IAGP from ClinVar PMID:28492532
- MIR375: IEP PMID:24718681
- CASP9 (caspase 9): treatment, IEP PMID:29408335; IEP PMID:32106377
- AARS2 (alanyl-tRNA synthetase 2, mitochondrial): IAGP from ClinVar; IAGP from ClinVar PMID:25741868
- FREM1: IAGP from ClinVar PMID:25736269
- AGAP2-AS1: disease progression, IEP PMID:28209205
- SZT2: IAGP from ClinVar; IAGP from ClinVar PMID:25741868
- CASP3 (caspase 3): ameliorates, IDA PMID:26432329 | treatment, IEP PMID:29408335; IEP PMID:32106377
- HSPG2: IAGP from ClinVar; IAGP from ClinVar PMID:28492532
- RNF43: IAGP from ClinVar; ISO PMID:27006499 | disease progression, IEP PMID:27514024
- COL1A1: IAGP from ClinVar; IAGP from ClinVar PMID:11317364; IAGP from ClinVar PMID:16879195; 1 more
- ADA: IEP PMID:8076377 | treatment, IEP PMID:4010093
- TLR2: IAGP PMID:22468087
- SLC37A4: IAGP from ClinVar PMID:22899091
- LIMK1 (LIM domain kinase 1): IAGP from ClinVar PMID:25741868
- EZH2: IAGP from ClinVar | disease progression, IEP PMID:16734726 | susceptibility, IAGP PMID:22228224 | treatment, IMP PMID:25595591
- ADAMTS9: IAGP from ClinVar; IAGP from ClinVar PMID:25741868
- TBX3: disease progression, IEP PMID:27553355
- IL7R: susceptibility, IAGP PMID:18687755
- CTNNB1: IAGP from ClinVar | disease progression, IEP PMID:29069277
- MMP20: IAGP from ClinVar PMID:15744043
- NCOR1: IAGP from ClinVar; IAGP from ClinVar PMID:25741868
- TERT: IAGP from ClinVar; IEP PMID:16696344
- LRBA: IAGP from ClinVar; IAGP from ClinVar PMID:25741868; IAGP from ClinVar PMID:28492532
- DIP2C: IAGP from ClinVar PMID:25741868
- KIF26B: IAGP from ClinVar; IAGP from ClinVar PMID:25741868
- MYD88: ameliorates, ISO PMID:23728346 | onset, ISO PMID:24166959
- RTTN: IAGP from ClinVar; IAGP from ClinVar PMID:28492532
- MVK: IAGP from ClinVar PMID:16835861
- ARID1B: IAGP from ClinVar; IAGP from ClinVar PMID:25741868 | disease progression, HEP PMID:26637902
- ALDH7A1 (aldehyde dehydrogenase 7 family member A1): IAGP from ClinVar; IAGP from ClinVar PMID:17576681; IAGP from ClinVar PMID:25741868
- MIR152: IAGP PMID:25261463; IEP PMID:20422307 | disease progression, IEP PMID:28427226
- ACAD9: IAGP from ClinVar PMID:25741868
- CD8A: IEP PMID:29915957 | ameliorates, IEP PMID:30106451
- RARS2: IAGP from ClinVar PMID:28492532
- TFCP2 (transcription factor CP2): IAGP from ClinVar; IAGP from ClinVar PMID:28492532
- TSEN54 (tRNA splicing endonuclease subunit 54): IAGP from ClinVar; IAGP from ClinVar PMID:25741868
- ENAH: IAGP from ClinVar | disease progression, IGI PMID:30728082
- PIK3CD: IAGP from ClinVar; IAGP from ClinVar PMID:25741868
- ITCH: IAGP from ClinVar; IAGP from ClinVar PMID:25741868
- GPT2: IAGP from ClinVar; IAGP from ClinVar PMID:25741868
- CPT1A (carnitine palmitoyltransferase 1A): IAGP from ClinVar PMID:28492532
- SYT2: IAGP from ClinVar; IAGP from ClinVar PMID:25741868
- XRCC1: ameliorates, IAGP PMID:23604281 | disease progression, IAGP PMID:21378360 | susceptibility, IAGP PMID:23983608; IAGP PMID:27221877; IAGP PMID:27706710 | treatment, IAGP PMID:17593927; IAGP PMID:20331623; IAGP PMID:26770441
- CARD11: IAGP from ClinVar; IAGP from ClinVar PMID:17576681; IAGP from ClinVar PMID:25741868
- SOD2: IAGP from ClinVar; IDA PMID:12469139
- FGFR2: IAGP from OMIM; IAGP from ClinVar PMID:10067911; IAGP from ClinVar PMID:10394936; 6 more | severity, IEP PMID:9816310
- BRCA1: IAGP from ClinVar; IAGP from ClinVar PMID:20104584; IAGP from ClinVar PMID:29446198; 2 more | susceptibility, IAGP PMID:25266802 | treatment, IEP PMID:23633032
- CAPN9: IAGP from ClinVar; IAGP PMID:10835488
- GLDC: IAGP from ClinVar; IEP PMID:26722042
- TFG: IAGP from ClinVar; IAGP from ClinVar PMID:25741868
- HIBCH: IAGP from ClinVar; IAGP from ClinVar PMID:25741868
- IL10: IAGP PMID:28002581; IEP PMID:30610790
- GDA: IAGP from ClinVar; IEP PMID:8076377
- USP18: IAGP from ClinVar PMID:25741868
- PGAP1: IAGP from ClinVar; IAGP from ClinVar PMID:24784135
- NF1: IAGP from ClinVar; IAGP from ClinVar PMID:10712197; IAGP from ClinVar PMID:25741868; 1 more
- ARID2: IAGP from ClinVar | onset, HEP PMID:26637902
- MT-CO2: IEP PMID:31396300
- DPYD: IAGP from ClinVar; IAGP from ClinVar PMID:10071185
- TLR4: IAGP PMID:22468087
- ATP8B1: IAGP from ClinVar PMID:23033845
- F12: IAGP from ClinVar PMID:17576681
- PTCH1: IDA PMID:19673023 | disease progression, IEP PMID:22456124; IEP PMID:23371028 | severity, IEP PMID:23440386
- MIR27B: IGI PMID:26623719; IMP PMID:26623719 | severity, IEP PMID:26623719
- AARS1: IAGP from ClinVar; IAGP from ClinVar PMID:25741868
- GFM2: IAGP from ClinVar; IAGP from ClinVar PMID:28492532
- ACVRL1: IAGP from ClinVar PMID:25741868
- NAA50: IAGP from ClinVar PMID:25741868
- NEO1: IAGP from ClinVar; IAGP from ClinVar PMID:25741868
- BRAT1: IAGP from ClinVar; IAGP from ClinVar PMID:25741868

Identifier: DOID:10534
Synonyms: cancer of stomach; gastric cancer; gastric cancers; stomach cancers
Parent terms: is a gastrointestinal system cancer; is a Stomach Neoplasms
Child terms with annotated genes: diffuse gastric cancer (6); cardia cancer (2); stomach carcinoma (93)
